Organism: Homo sapiens
Source: DSigDB
Evidence: PubChem bioassay activity

Targets (13):
- CBFB (core-binding factor subunit beta)
- DRD3 (dopamine receptor D3)
- EHMT2 (euchromatic histone lysine methyltransferase 2): Potency 39.8107 uM
- FEN1 (flap structure-specific endonuclease 1): Potency 33.8078 uM; Potency 50.1187 uM
- GAA (alpha glucosidase): Potency 6.3096 uM
- GSTO1 (glutathione S-transferase omega 1)
- HPGD (15-hydroxyprostaglandin dehydrogenase): Potency 4.4668 uM
- POLB (DNA polymerase beta): Potency 50.1187 uM
- POLI (DNA polymerase iota): Potency 10.0 uM; Potency 21.1923 uM
- POLK (DNA polymerase kappa): Potency 79.4328 uM
- PRMT1 (protein arginine methyltransferase 1)
- RUNX1 (RUNX family transcription factor 1)
- TDP1 (tyrosyl-DNA phosphodiesterase 1): Potency 23.1093 uM

Compound: BAICAILIN
